# regulation of release of sequestered calcium ion into cytosol by sarcoplasmic reticulum

Organism: Gallus gallus
Source: Gene Ontology annotations
Aspect: biological process
Evidence codes: IBA biological aspect of ancestor; IEA electronic annotation

Any process that modulates the rate, frequency or extent of release of sequestered calcium ion into cytosol by the sarcoplasmic reticulum, the process in which the release of sequestered calcium ion by sarcoplasmic reticulum into cytosol occurs via calcium release channels.

Genes annotated directly (1):
- CALM1 (calmodulin 1): involved in, IBA; IEA

Genes annotated directly: involved in, IEA (4):
DMD, CLIC2, CASQ2, GSTO2

Genes annotated directly: involved in, IBA (4):
- AKAP6 (A-kinase anchoring protein 6)
- CALM2 (calmodulin 2)
- CALML3 (calmodulin like 3)
- TRDN (triadin)

Further genes annotated to more specific terms (4):
RYR2, ANK2, FKBP1A, CACNA1C

Identifier: GO:0010880
Parent terms: is a regulation of release of sequestered calcium ion into cytosol
Regulates: regulates release of sequestered calcium ion into cytosol by sarcoplasmic reticulum
Child terms with annotated genes: regulation of cardiac muscle contraction by regulation of the release of sequestered calcium ion (9); regulation of skeletal muscle contraction by regulation of release of sequestered calcium ion (2)
